# integral component of mitochondrial outer membrane (GO:0031307)

Organism: Caenorhabditis elegans
Source: WormEnrichr library Coexpression Predicted GO Cellular Component 2018
Set type: genes predicted for the term from their co-expression with genes already linked to it

Genes (146):
- acdh-4 (Short/branched chain specific acyl-CoA dehydrogenase, mitochondrial)
- acdh-8 (medium-chain acyl-CoA dehydrogenase)
- alg-3 (Argonaute (plant)-Like Gene)
- alg-4 (Putative protein tag-76)
- ant-1.4 (ADP/ATP translocase)
- apc-11 (Anaphase-promoting complex subunit 11)
- asg-1 (putative ATP synthase subunit g 1, mitochondrial)
- B0207.7 (Protein kinase domain-containing protein)
- B0218.5 (Protein kinase domain-containing protein)
- B0524.2 (PNPLA domain-containing protein)
- best-11 (Bestrophin homolog)
- best-12 (Bestrophin homolog 12)
- best-6 (Bestrophin-6)
- bud-31 (Protein BUD31 homolog)
- C02G6.2 (Insulin-degrading enzyme)
- C03C10.2 (Putative casein kinase I C03C10.2)
- C05C12.1 (Protein kinase domain-containing protein)
- C06A8.6 (U2A'/phosphoprotein 32 family A C-terminal domain-containing protein)
- C08F8.6 (non-specific serine/threonine protein kinase)
- C09D4.3 (Protein kinase domain-containing protein)
- C10G11.8 (AAA+ ATPase domain-containing protein)
- C14A4.13 (Protein kinase domain-containing protein)
- C14C10.1 (Phosphate carrier protein, mitochondrial)
- C27D6.11 (Protein kinase domain-containing protein)
- C27D8.1 (Protein kinase domain-containing protein)
- C28A5.6 (Protein kinase domain-containing protein)
- C28F5.4 (pseudo)
- C34B2.3 (Protein kinase domain-containing protein)
- C49C8.1 (Protein kinase domain-containing protein)
- C50F4.10 (non-specific serine/threonine protein kinase)
- C50H2.7 (Protein kinase domain-containing protein)
- C55B7.10 (Protein kinase domain-containing protein)
- C56A3.8 (Phosphatidylinositol 4-kinase type 2)
- cdc-25.4 (M-phase inducer phosphatase)
- coq-4 (Ubiquinone biosynthesis protein coq-4, mitochondrial)
- cpb-2 (Cytoplasmic polyadenylation element-binding protein 2)
- cup-2 (Derlin-1)
- cyc-2.2 (putative cytochrome c 2.2)
- cyn-2 (Peptidyl-prolyl cis-trans isomerase 2)
- D2005.3 (DNA-binding protein)
- D2024.1 (Protein kinase domain-containing protein)
- D2045.5 (non-specific serine/threonine protein kinase)
- djr-1.1 (Glutathione-independent glyoxalase DJR-1.1)
- elo-8 (Elongation of very long chain fatty acids protein;Very-long-chain 3-oxoacyl-CoA synthase)
- exl-1 (Chloride intracellular channel exl-1)
- F21F3.2 (Protein kinase domain-containing protein)
- F23C8.8 (Protein kinase domain-containing protein)
- F25F2.1 (Protein kinase domain-containing protein)
- F26A1.3 (non-specific serine/threonine protein kinase)
- F26A1.4 (non-specific serine/threonine protein kinase)
- F33D11.7 (Protein kinase domain-containing protein)
- F35C11.3 (Protein kinase domain-containing protein)
- F36H12.9 (Protein kinase domain-containing protein)
- F37F2.2 (putative signal recognition particle 19 kDa protein)
- F38E1.3 (Protein kinase domain-containing protein)
- F41G3.5 (non-specific serine/threonine protein kinase)
- F53C3.1 (Protein kinase domain-containing protein)
- F59A6.4 (Protein kinase domain-containing protein)
- fog-3 (Anti-proliferative protein domain-containing protein)
- frk-1 (Fer-related kinase 1)
- gskl-2 (Protein kinase domain-containing protein)
- gsp-3 (Serine/threonine-protein phosphatase PP1-gamma)
- gsp-4 (Serine/threonine-protein phosphatase PP1-delta)
- H05L14.1 (Protein kinase domain-containing protein)
- his-70 (Histone H3.3-like type 1)
- htas-1 (Histone H2A)
- K06H7.8 (Putative serine/threonine-protein kinase K06H7.1)
- K07A3.3 (ATP-dependent Clp protease ATP-binding subunit clpX-like, mitochondrial)
- K09E4.1 (Protein kinase domain-containing protein)
- K11C4.1 (non-specific serine/threonine protein kinase)
- kbp-4 (KNL (kinetochore null) Binding Protein)
- klp-17 (Kinesin motor domain-containing protein)
- lsm-5 (U6 snRNA-associated Sm-like protein LSm5)
- lsm-6 (U6 snRNA-associated Sm-like protein LSm6)
- M05D6.1 (Protein kinase domain-containing protein)
- M7.7 (Protein kinase domain-containing protein)
- mrpl-18 (Large ribosomal subunit protein uL18m)
- msd-1 (MSP domain-containing protein)
- msd-2 (MSP domain-containing protein)
- msd-4 (MSP domain-containing protein)
- ndua-2 (NADH dehydrogenase)
- ndua-5 (putative NADH dehydrogenase)
- paf-1 (1-alkyl-2-acetylglycerophosphocholine esterase)
- pbs-2 (Proteasome subunit beta)
- pbs-4 (Proteasome subunit beta type-2)
- pck-3 (phosphoenolpyruvate carboxykinase (GTP))
- pqbp-1.1 (WW domain-containing protein)
- psf-2 (putative DNA replication complex GINS protein PSF2)
- ptp-5.1 (Tyrosine-protein phosphatase domain-containing protein)
- R02D3.8 (Exonuclease domain-containing protein)
- R10D12.10 (Protein kinase domain-containing protein)
- R13H9.6 (Protein kinase domain-containing protein)
- rpb-10 (DNA-directed RNA polymerases I, II, and III subunit RPABC5)
- rpb-11 (putative DNA-directed RNA polymerase II subunit RPB11)
- rpb-12 (DNA-directed RNA polymerases I, II, and III subunit RPABC4)
- rpb-6 (putative DNA-directed RNA polymerases I, II, and III subunit RPABC2)
- rpb-7 (DNA-directed RNA polymerase II subunit RPB7)
- sftb-6 (Splicing factor 3B subunit 6-like protein)
- smz-1 (PDZ domain-containing protein)
- smz-2 (PDZ domain-containing protein)
- snr-3 (Sm domain-containing protein;putative small nuclear ribonucleoprotein Sm D1)
- snr-4 (putative small nuclear ribonucleoprotein Sm D2)
- snr-5 (putative small nuclear ribonucleoprotein F)
- snr-6 (putative small nuclear ribonucleoprotein E)
- snu-13 (Small nuclear ribonucleoprotein associated homolog 13)
- spch-1 (SPerm CHromatin enriched)
- spch-2 (SPerm CHromatin enriched)
- spcs-2 (Signal peptidase complex subunit 2)
- spe-4 (Presenilin spe-4)
- spe-41 (Transient receptor ion channel domain-containing protein)
- spe-55 (Protein kinase domain-containing protein)
- spe-6 (Serine/threonine-protein kinase spe-6)
- sucl-2 (Succinate--CoA ligase)
- T05A7.6 (Protein kinase domain-containing protein)
- T05C12.1 (Protein kinase domain-containing protein)
- T05F1.8 (Phosphate carrier protein, mitochondrial)
- T11F8.4 (non-specific serine/threonine protein kinase)
- T15B12.2 (non-specific serine/threonine protein kinase)
- tac-1 (Transforming acid coiled-coil-containing protein 1)
- tag-191 (Protein kinase domain-containing protein)
- tag-344 (Protein kinase domain-containing protein)
- tipn-1 (Protein TIPIN homolog)
- tsp-19 (TetraSPanin family)
- ttbk-2.1 (non-specific serine/threonine protein kinase)
- ttbk-2.2 (non-specific serine/threonine protein kinase)
- ttbk-8.1 (non-specific serine/threonine protein kinase)
- ttbk-8.2 (non-specific serine/threonine protein kinase)
- W02B12.12 (Protein kinase domain-containing protein)
- W04C9.2 (MICOS complex subunit MIC13)
- Y106G6E.1 (Protein kinase domain-containing protein)
- Y38H8A.4 (Protein kinase domain-containing protein)
- Y39B6A.3 (Iron-sulfur cluster assembly 1 homolog, mitochondrial)
- Y39G8C.2 (Protein kinase domain-containing protein)
- Y44A6D.5 (Branched-chain-amino-acid aminotransferase)
- Y57E12AL.6 (uncharacterized protein)
- Y69F12A.1 (Protein kinase domain-containing protein)
- Y73B6A.1 (Protein kinase domain-containing protein)
- ZC581.2 (non-specific serine/threonine protein kinase)
- ZK354.2 (Protein kinase domain-containing protein)
- ZK354.6 (non-specific serine/threonine protein kinase)
- ZK507.1 (Putative serine/threonine-protein kinase ZK507.1)
- ZK507.3 (pseudo)
- ZK512.4 (Signal recognition particle 9 kDa protein)
- ZK666.8 (non-specific serine/threonine protein kinase)
- ZK945.8 (PPP1R11/YPI1 family protein)
- ZK970.8 (Mss4 protein)
